Organism: Homo sapiens
Source: ChEA3 tissue library, upper GI
Content: genes co-expressed with the factor in samples of this tissue

Co-expressed genes (300):
CTC1, SCAND3, EIF4A2, SNHG32, TAF1D, GNL3, UBAP2, CSKMT, SIAE, TMC5, RACK1, DKC1, TMEM107, RPL3, CCAR1, DDX39B, BLTP3A, RABGGTB, DPP9, NOP56, RANBP1, ADCY9, RP11-701H24.9, NPM1P14, NOP58,
WBP1, PHB2, RPL21, C19orf48P, ZNF75A, CDC5L, FSD2, UBAP2L, UST, NOP53, COX7C, RPL17, TRO, SPPL2B, NDUFS7, FCGR2A, GNPTAB, SETP5, EEF1A1P5, MAGED4, VMP1, HINT3, TEX101, RP11-345J4.3, RBMX,
FEM1B, RPL23A, ZMYM2, ADCY3, H4C16, GDF7, KLF13, CCNL1, KLHL11, SLC2A3P1, FASTKD4, ARHGEF37, SRP68, AAK1, TRIM25, SACK1F, GATA2, ADRB2, MAP3K9, TFCP2L1, HIPK2, RP11-490H24.5, EIF4A1, CMTM4, BLTP2,
RPL4, CDS2, TPSD1, CASTOR2, TBC1D16, HIGD1A, H4C5, SMURF2, LLNLF-173C4.1, ZPR1, UBE4B, H3C8, MTRNR2L4, FBXW2, ZGPAT, RPL6P27, C6orf132, PDXK, SIGLEC1, MGAT5, EWSR1, RP11-162P23.2, SGK1, TPSB2, C22orf23,
RP4-576H24.2, TAS1R3, TPSAB1, MAPK9, EDEM1, NAMPTP1, MGAT4B, DNAJB12, IL13RA1, ZNF638, HS6ST1P1, RPL7P21, RP11-347C12.3, RP11-51L5.7, ACAP3, KCNAB1, SHC3, CH17-385C13.2, MICOS10-NBL1, FOXK1, HTT, SLC22A23, HRNR, DENND11, ACTL10,
AC010522.1, GFOD1, DNAJC5, C2orf42, ZC3H4, IRF3, MTND2P28, EIF4EBP2, OTOP2, AC069368.3, AC009487.6, SAP30L, ING5, TMEM45B, TNFSF13B, MTHFR, PRMT3, C12orf57, IGF2R, KLHL36, FZD4, H2AC11, SCUBE2, SBF1, MRPS12,
USP31, SDR42E1, TATDN2P2, NCR3LG1, CLIC4P1, LMTK2, CYP2D6, CASZ1, ATP5MK, H2AC4, TMEM87B, MTRNR2L3, CLIC3, NEK8, RPS8, SYS1-DBNDD2, IL6STP1, MTND4P12, TEPSIN, U91328.2, PSD4, CYP4F11, MUS81, DGCR8, S100A7A,
ZNF812P, SHLD2P3, MAP2K4, AC007318.5, ZC3HAV1, HERC3, NR2C2, SPATA31H1, CAMTA2, COX20P1, ABHD17C, PPP1R16B, C19orf44, POM121B, CBX3P9, ELK4, TM2D1, ALPK3, HNRNPA3P7, RP11-887P2.3, RPS4XP22, CTD-2207O23.3, JADE2, KMT2D, KCNJ2,
A4GALT, H2AC7, EEF1A1P11, NDST1, CTD-3105H18.16, MTND5P12, CMA1, EPAS1, FBXO31, RP11-140L24.4, RLIMP2, MFSD1, SORT1, GNAT2, ACSL5, P2RY2, EIF4G2, GOLGA6L17P, RP1-317E23.6, CEACAM1, UCK2, KRT27, H2AC21, KHDC1, RP11-584P21.4,
RPS2, RUBCN, HNRNPA1P12, FOXO3B, KLF15, CCDC85C, GRAMD4, ACOX1, UQCRFS1P1, FOSL2, MRC1, PKD1P5, RP11-177C12.1, AC003002.4, AOX1, ZNF710, WBP1L, C3, TAPBP, CYB561D1, ARRDC2, ENO1P4, MEPCE, PCDHGB5, H2AC12,
SPRR2F, RPS10P3, TNFRSF10D, PLEKHM1, SMG1P4, EEF1A1P33, IGHD, UNC5B, TAGLN2P1, ANO2, ZHX3, MICALL1, RPL7P9, ITGAM, TUBBP2, BTBD7, RASAL1, KREMEN1, ADGRF3, MNT, CUL9, TMEM171, RREB1, SLC7A6OS, SDR16C5,
MCM9, AF131216.1, TGFBR1, PBX2P1, MSRB1, RP11-497H16.8, MSNP1, IKZF1, RP11-540D14.8, RP11-544O24.2, CH17-184J24.1, SYNE3, MAPK13, ATP6V0A4, ADAM15, ADAM1A, TCAF1P1, MTND4LP30, ARAP1, CDH16, CHRDL2, DNM1P47, SNX18P24, PFAS, AGO2

Transcription factor: HES7 (hes family bHLH transcription factor 7)
